# Diamond-Blackfan anemia 19

Organism: Caenorhabditis elegans
Source: Alliance of Genome Resources disease annotations
Evidence codes: IEA electronic annotation

A Diamond-Blackfan anemia that has material basis in heterozygous mutation in the RPL35 gene on chromosome 9q33.3.

Associated genes (1):
- rpl-35 (Large ribosomal subunit protein uL29): implicated via orthology, IEA based on RPL35 (Hsa)

Identifier: DOID:0111886
Synonyms: DBA19; RPL35-RELATED CONDITION; RPL35-related Diamond-Blackfan anemia
Parent terms: is a autosomal dominant disease; is a Diamond-Blackfan anemia
